# Pseudomonas Infection_Lung Tissue_GSE923

Organism: Homo sapiens
Source: Harmonizome dataset GEO Signatures of Differentially Expressed Genes for Diseases
Set type: disease perturbation
Association: gene-disease associations by differential expression of gene following disease perturbation
Measurement: gene expression by microarray

Increased expression (300):
ILF2, RAB11A, RRAS2, SINHCAF, ZSWIM4, CSNK1A1, CAPZA2, HCCS, RASA1, UBE2D3, TBL1XR1, PTP4A1, DIMT1, YWHAE, ADORA2B, PPP2R3A, SIPA1L3, SHOC2, ADK, BET1, ABCE1, UAP1, HDGFL3, TUBB, PRRG1,
GUCY1A1, WTAP, CHMP2B, SLC44A4, PSEN1, TSPYL1, RALB, PDIA6, PAIP1, TSPAN14, RPN1, SENP2, RYK, BIN1, KLF5, CDV3, MRPL46, GDI2, ADIPOR1, FARSA, B4GALT4, MOB1A, ANP32A, ASAP2, CLDN4,
MAEA, CNOT7, NUCLEOLIN, PRKCI, NUP62CL, CHST4, ABHD10, MFHAS1, LGALS8, EIF4B, MFN1, BRD3, VAMP3, SCP2, IL1RAP, WASHC4, TOX4, FTSJ1, AMD1, CYP3A5, POLR1C, IGFBP3, SLC26A2, CAB39, TNIP2,
ANKRD27, UGT1A1, SMAD2, PTGES2, ATP7A, FUT8, G3BP2, BTG3, DSTN, WASF3, NCK2, ATP13A3, ADO, PSMC6, GLOD4, FBXO28, DDX5, PSMC3, ERH, ZNF207, IPO7, CHSY1, STIP1, PPIB, PEX11B,
VDAC1, TRAPPC3, HMGXB4, CRYBG1, CALM1, CUL2, POGK, ARL2, HNRNPAB, TM9SF3, PDCD10, EIF4E1B, BUD23, PDZD8, B2M, ACTR3, ANP32E, GNAI3, SMARCA5, EML4, DNTTIP2, DESI1, RDX, PRKAG1, SLC39A11,
HMGN4, DTX2P1-UPK3BP1-PMS2P11, MREG, RIT1, SLC12A2, VEZF1, DUSP10, TLE5, PICALM, CBX3, NAMPT, APOL1, ANXA7, PREP, GNAO1, C11orf58, XPO6, CLINT1, CYB561, CMPK1, ATXN10, TUBB3, CASP7, CLIC4, GABARAPL1,
ZCCHC2, POMGNT1, HIKESHI, PLPP2, ZNF7, SLC38A1, SYNCRIP, GCA, MAGED2, EHD4, NCK1, TATDN2, ARMC8, SMS, MAP4K4, ACBD3, NFYC, SELENOT, TFAP2A, RASAL1, SAV1, NUMB, CTBS, SAR1A, SEMA4D,
STRN4, OPTN, FLOT2, TUT7, NPEPPS, CALCOCO2, UBE2N, DPY19L1, TSPAN3, HDGF, TMEM186, NUP153, PRPF39, NRIP1, GSN, TRIM21, NEDD9, OPA1, MRPS15, GTF2B, TTC19, AGFG1, CHMP6, GNL3, DUSP14,
NRAS, CDK17, DDX18, SRSF9, BNIP3L, TPM4, SLC25A32, SKP1, POLR2K, AKAP8, U2SURP, TCERG1, CHFR, EREG, SH3BP5, ARFIP1, OXA1L, GTPBP4, ACTB, GRAMD4, MTHFS, TMEM53, LGMN, LPXN, PSMD12,
DAPK1, FKBPL, MIIP, DCUN1D4, SPAG9, ATF3, WDR43, UBE2G1, KLHDC3, COQ9, CPNE7, TCOF1, LTN1, TEX2, NMD3, ITSN2, KIF5B, TMEM165, TM2D3, SEC24B, RAB4A, SERPINB2, NOS1AP, PHB1, ZNF267,
DPM2, PTBP3, UIMC1, TAX1BP1, RAB9A, TLK2, C1GALT1C1, XBP1, SMG8, HDAC9, RBM39, GSTM1, TMEM230, MAPK10, SRP54, ZSWIM1, SUB1, KPNA4, SRP14, SMNDC1, EEF1AKMT3, TM7SF2, PNO1, TOMM40, ZNHIT6,
EIF4A1, YAF2, TRIP4, FZD6, ARMCX5, RGS20, RBM22, SERPINB8, LRRTM3, PRELID3B, FAS, MRPL42, DDX47, HIF1A, DCTN5, PSME3, TIPARP, TFB2M, SAFB, ELOA, DEFA4, NPTN, IDH3A, PLEKHF2, BMERB1

Decreased expression (300):
MCM2, PTTG1IP, HOXB5, PLAAT1, UNC13C, LRPPRC, EFNB2, SF3B3, SRP72, GLT8D1, PTMA, TYW1, WDR12, TCTN3, ASNS, EIF3C, NDUFS1, CNN2, ZNHIT3, HSPA14, RBL2, BAG3, SLC35A1, SARS1, SERINC3,
PEG10, JTB, SLC25A36, CCNB1IP1, MCTP2, SLC16A5, ANXA11, RTRAF, THAP11, PSMD1, FKBP9, DTX4, NUP88, LRBA, OSBPL1A, DDX1, ZNF395, BLTP2, CDK12, PABPC1, ATP13A1, GATAD1, KARS1, CARS1, AHNAK2,
SPEN, ATIC, NUDT3, DNAJC9, CSTF2, DUS1L, EFL1, CDC50B, ALG5, SET, NDUFS2, RGS2, SLC39A14, PTPRU, RPS26, CAMK2N1, SREBF1, UNC13B, ARPC2, COBL, MCM3, PIK3R1, YEATS2, MLEC, ILF3,
REPIN1, EPRS1, KLHDC2, COPB1, DNMT1, PHLPP1, ASH2L, WIPI2, SLC35E2A, LRRC36, BLMH, CHD4, YIF1A, BABAM2, IL18, APMAP, PGM1, MAP4, RDH11, TXNDC5, RPL35, NSA2, RBPJ, SLC1A4, MCM4,
DCAF6, AP3S2, CLSTN1, SLC19A2, LMAN2L, DIAPH1, DNAAF5, CA2, MAGED1, AARS1, HEXB, PRIM1, SCAMP3, STAU1, HADH, PDXDC1, BCL2L13, ARHGEF28, ANP32B, H2AZ2, CSDE1, RWDD1, GOLM1, ARPC1B, HERC2,
PGAP3, NIF3L1, CAD, B3GALT5, VSIG10, CNDP2, CDK4, RPN2, UBXN7, ESPL1, MCCC2, SMC3, ANKS1A, DTL, USP7, SPECC1L, MID1IP1, TM4SF4, TKT, PIGT, MRPS10, ZSCAN18, PDLIM1, GMDS, ALMS1,
MRPL33, GPATCH1, EHBP1, PRRG4, WARS2, USP16, CACFD1, RNF103, SUPT4H1, KPNB1, ENOSF1, JMJD6, STEAP1, AKR1C3, PHYH, IGF2R, BLNK, MICAL2, AGR2, NUP85, EIF2AK1, AHSA1, CS, ORC6, PRPF8,
ZC3H11A, ASTE1, C8orf33, LAMC1, SLC36A1, NR2F2, IQGAP1, PHF3, LRP10, CNNM1, MMP24, VGLL1, SEC31A, FAM149A, CCT3, ATM, KPNA3, SLC35D1, SMARCA4, DBF4B, SHCBP1, PRKX, CCDC51, ZNF257, GOSR1,
IDH1, UBAP2, FERMT2, DDX39B, CAMLG, PPP1R7, SCAMP2, RABGAP1, LAPTM4A, LEPROTL1, DSP, SMAGP, USP14, ANXA5, COX5A, TPD52L1, DDX46, OSBPL3, GCN1, ATP5PO, CES2, MED13L, MRE11, HOXB7, TSEN34,
CTSA, LAS1L, RB1CC1, TMEM231, RNF13, USP1, NDEL1, ATP2B1, PLPP1, CALML4, HBP1, DCAF7, ZBTB17, COASY, UQCRC2, DKC1, YWHAB, WDR26, NAE1, EXOSC7, PUM2, TRIM33, TMEM109, TARS1, PHKB,
ARL4A, ANAPC1, BTG1, NUP205, ECHDC2, C4orf46, ATP5F1C, ZNF638, UNG, NSF, LIG1, RAB13, KAT7, FAM8A1, ZBED1, MED8, KDELR2, CIT, HLA-DMA, CALCB, OXSM, FANCI, CHMP4A, MKI67, BRD7,
CSTPP1, ETV5, IRAK1, WBP4, MDH2, CKS1B, UBE2D2, SLC7A7, HSD17B10, CFDP1, RALBP1, GGA1, OR7E38P, LARS2, SNHG32, SEPHS1, HADHA, ASB9, PARN, NR1H4, GAPT, PCDHA9, FZD2, FAM193A, TASOR

Study: GSE923
Link: http://www.ncbi.nlm.nih.gov/geo/query/acc.cgi?acc=GSE923
